# hypogonadotrophic hypogonadism

Organism: Homo sapiens
Source: Harmonizome dataset HPO Gene-Disease Associations
Set type: phenotype
Association: gene-phenotype associations by mapping disease genes to disease phenotypes
Measurement: association by data aggregation

Hypogonadotropic hypogonadism is characterized by reduced function of the gonads (testes in males or ovaries in females) and results from the absence of the gonadal stimulating pituitary hormones: follicle stimulating hormone (FSH) and luteinizing hormone (LH). (Human Phenotype Ontology, HP_0000044)

Genes (30):
- SNRPN (small nuclear ribonucleoprotein polypeptide N)
- POLR3B (RNA polymerase III subunit B)
- RNF216 (ring finger protein 216)
- RAB3GAP2 (RAB3 GTPase activating non-catalytic protein subunit 2)
- KISS1R (KISS1 receptor)
- TP63 (tumor protein p63)
- HFE (homeostatic iron regulator)
- SOX2 (SRY-box transcription factor 2)
- TFR2 (transferrin receptor 2)
- NR0B1 (nuclear receptor subfamily 0 group B member 1)
- PROK2 (prokineticin 2)
- TAC3 (tachykinin precursor 3)
- PROKR2 (prokineticin receptor 2)
- CHD7 (chromodomain helicase DNA binding protein 7)
- NSMF (NMDA receptor synaptonuclear signaling and neuronal migration factor)
- KISS1 (KiSS-1 metastasis suppressor)
- NDN (necdin, MAGE family member)
- PNPLA6 (patatin like domain 6, lysophospholipase)
- GNRH1 (gonadotropin releasing hormone 1)
- FGF8 (fibroblast growth factor 8)
- SEMA3E (semaphorin 3E)
- TACR3 (tachykinin receptor 3)
- PCSK1 (proprotein convertase subtilisin/kexin type 1)
- POLR3A (RNA polymerase III subunit A)
- HJV (hemojuvelin BMP co-receptor)
- FGFR1 (fibroblast growth factor receptor 1)
- GNRHR (gonadotropin releasing hormone receptor)
- ANOS1 (anosmin 1)
- DCAF17 (DDB1 and CUL4 associated factor 17)
- CTDP1 (CTD phosphatase 1)

Link: http://compbio.charite.de/hpoweb/showterm?id=HP:0000044
